microRNA: mmu-let-7b-5p (part 2 of 2)
Species: Mus musculus
Database: DIANA-TarBase v9

Targets supported by HITS-CLIP, continued:
Mvd, Mvk, Mvp, Mxd1, Mxd3, Mxd4, Mxi1, Myadm, Myb, Mybpc3, Myc, Mycbp, Mycbp2, Myg1, Myh14, Myh7, Myh9, Myl6, Mylip, Mylk3, Mylk4, Mynn, Myo10, Myo16, Myo18a,
Myo18b, Myo1b, Myo1c, Myo1e, Myo1f, Myo1g, Myo5a, Myo9a, Myo9b, Myom1, Myom2, Myorg, Myot, Mypn, Mypop, Mysm1, Mzt1, N4bp2, N4bp2l1, N4bp2l2, Naa10, Naa12, Naa15, Naa16, Naa20,
Naa25, Naa30, Naa35, Naa50, Naa60, Naaa, Nab1, Nab2, Naca, Nacad, Nacc1, Nadk, Nae1, Naf1, Naglu, Nags, Naif1, Nampt, Nans, Nap1l1, Nap1l4, Napa, Napepld, Naprt, Narf,
Nars1, Nars2, Nasp, Nat8f4, Natd1, Nav1, Nav2, Nav3, Naxe, Nbea, Nbeal1, Nbeal2, Nbn, Nbr1, Ncam1, Ncam2, Ncan, Ncapd2, Ncapg, Ncapg2, Ncaph, Ncaph2, Ncbp1, Nceh1, Ncf4,
Nck1, Nckap1, Nckap1l, Ncln, Ncoa1, Ncoa2, Ncoa3, Ncoa4, Ncoa6, Ncoa7, Ncor1, Ncor2, Ncstn, Ndel1, Ndfip1, Ndfip2, Ndor1, Ndrg1, Ndrg2, Ndrg3, Ndrg4, Ndst1, Ndst2, Ndufa10, Ndufa11,
Ndufa13, Ndufa3, Ndufa6, Ndufa7, Ndufa8, Ndufa9, Ndufaf1, Ndufaf4, Ndufaf5, Ndufaf7, Ndufb10, Ndufb5, Ndufb7, Ndufb9, Ndufs1, Ndufs4, Ndufs6, Ndufs8, Ndufv1, Ndufv2, Ndufv3, Neb, Nebl, Necap1, Nectin3,
Nectin4, Nedd4, Nedd4l, Nedd9, Nefm, Nek7, Nek9, Nelfcd, Nelfe, Nell2, Nemf, Nemp1, Neo1, Net1, Neto1, Neu3, Neurl4, Neurod1, Nf1, Nf2, Nfam1, Nfat5, Nfatc1, Nfatc2, Nfatc2ip,
Nfatc3, Nfe2l1, Nfe2l2, Nfia, Nfib, Nfic, Nfil3, Nfix, Nfkb1, Nfkbia, Nfkbib, Nfkbiz, Nfrkb, Nfx1, Nfxl1, Nfya, Nfyb, Ngdn, Ngef, Ngly1, Ngrn, Nherf1, Nherf2, Nhlh2, Nhlrc2,
Nhlrc3, Nhsl2, Nhsl3, Niban1, Niban2, Nid1, Nid2, Nifk, Nin, Ninj1, Nipa2, Nipal1, Nipal3, Nipbl, Nipsnap1, Nipsnap2, Nisch, Nkap, Nkiras1, Nkiras2, Nkrf, Nktr, Nlgn1, Nlk, Nlrc3,
Nlrc5, Nlrp10, Nlrp3, Nlrx1, Nmd3, Nme1-nme2, Nme2, Nmt1, Nmt2, Nnt, Noc2l, Noct, Nod1, Nod2, Nol10, Nol11, Nol12, Nol4l, Nol9, Nom1, Nop10, Nop14, Nop2, Nop9, Nos2,
Nos3, Notch1, Notch2, Notch3, Notch4, Nova1, Npas4, Npat, Npc1, Npc2, Npepl1, Npepps, Nphp3, Nploc4, Nppa, Npr3, Nprl2, Nptn, Nr1d2, Nr1h2, Nr2c2, Nr3c1, Nr4a1, Nr4a2, Nr4a3,
Nr5a2, Nr6a1, Nrarp, Nrbp1, Nrdc, Nrde2, Nrf1, Nrip1, Nrn1, Nrp1, Nrp2, Nrros, Nrtn, Nrxn1, Nsd1, Nsd2, Nsd3, Nsf, Nsfl1c, Nsg2, Nsmce1, Nsmce3, Nsun3, Nsun4, Nt5c2,
Nt5c3, Nt5dc1, Nt5dc2, Nt5dc3, Nt5e, Ntm, Ntn1, Ntrk2, Ntrk3, Nuak2, Nub1, Nubp1, Nucb1, Nucks1, Nucleolin, Nudcd1, Nudcd3, Nudt12, Nudt18, Nudt3, Nudt4, Nudt5, Nudt7, Nufip2, Numa1,
Nup107, Nup133, Nup153, Nup155, Nup160, Nup188, Nup205, Nup210, Nup214, Nup37, Nup58, Nup62, Nup85, Nup93, Nup98, Nusap1, Nwd2, Nxf1, Nxn, Nxpe2, Oaf, Oat, Obi1, Obscn, Obsl1,
Ocln, Odr4, Oga, Ogdh, Ogdhl, Ogfr, Ogn, Ogt, Oip5, Oit3, Olfm1, Olfml2b, Onecut1, Onecut2, Opa1, Oplah, Opn4, Optn, Or5v1b, Orai1, Orai3, Orc3, Orc4, Orc5, Orc6,
Orm1, Ormdl1, Ormdl2, Os9, Osbp, Osbpl11, Osbpl1a, Osbpl2, Osbpl3, Osbpl5, Osbpl8, Osbpl9, Oser1, Osgep, Osgin2, Ostf1, Ostm1, Otc, Otub1, Otud1, Otud4, Otud5, Otud7b, Otx1, Oxa1l,
Oxct1, Oxsr1, P2rx4, P2ry10, P2ry10b, P2ry13, P2ry14, P2ry2, P2ry6, P3h1, P3h4, P4ha1, P4hb, Pabir2, Pabpc4l, Pacs2, Pacsin3, Padi3, Pafah1b1, Pafah1b2, Pafah1b3, Pag1, Pagr1a, Pagr1b, Pah,
Paics, Paip1, Paip2, Paip2b, Pak2, Pak6, Pakap, Pald1, Palld, Palmd, Pals1, Pals2, Pan3, Pank1, Pank2, Pank3, Panx1, Panx2, Papln, Papola, Papolg, Papss1, Papss2, Paqr3, Paqr4,
Paqr7, Paqr9, Pard3, Pard6b, Parg, Park7, Parn, Parp11, Parp14, Parp16, Parp2, Parp3, Parp4, Parp6, Parp9, Pars2, Parvb, Parvg, Patj, Patl1, Patz1, Pax5, Pbrm1, Pbx1, Pcbd2,
Pcbp1, Pcbp2, Pcca, Pccb, Pcdh1, Pcdh10, Pcdh19, Pcdh7, Pcdh9, Pcdhac2, Pcdhga12, Pcdhgc3, Pced1a, Pced1b, Pcf11, Pcgf5, Pcgf6, Pcid2, Pcif1, Pclo, Pcm1, Pcmt1, Pcmtd1, Pcmtd2, Pcnt,
Pcnx1, Pcnx3, Pcp4l1, Pcsk4, Pcsk5, Pcsk7, Pcx, Pcyox1, Pcyt2, Pdcd1, Pdcd11, Pdcd4, Pdcd6ip, Pdcd7, Pde12, Pde1c, Pde2a, Pde3b, Pde4a, Pde4b, Pde4d, Pde4dip, Pde7a, Pde8a, Pdha1,
Pdia3, Pdia4, Pdia6, Pdik1l, Pdk1, Pdk2, Pdk4, Pdlim1, Pdp1, Pdp2, Pdpk1, Pdpr, Pdrg1, Pds5b, Pdxdc1, Pdxk, Pdzd11, Pdzd2, Pdzd8, Pdzk1, Pea15a, Peak1, Pebp1, Pecam1, Pecr,
Pef1, Peg3, Peli1, Penk, Pepd, Per1, Per3, Perp, Pes1, Pet100, Pex11a, Pex12, Pex13, Pex14, Pex19, Pex26, Pex3, Pex5, Pex6, Pex7, Pf4, Pfdn2, Pfkfb1, Pfkfb2, Pfkfb3,
Pfkfb4, Pfkm, Pfkp, Pfn1, Pgap1, Pgap2, Pgap3, Pgap4, Pgap6, Pgcka1, Pgk1, Pgm1, Pgm2, Pgm2l1, Pgm3, Pgm5, Pgpep1, Pgrmc1, Pgrmc2, Phactr1, Phactr2, Phactr4, Phaf1, Phb2, Phc2,
Phc3, Phf1, Phf12, Phf13, Phf14, Phf2, Phf20l1, Phf21a, Phf3, Phf5a, Phf8, Phip, Phka1, Phkg2, Phlda1, Phldb1, Phldb2, Phlpp1, Phlpp2, Phospho1, Phrf1, Phtf1, Phtf2, Phyh, Phyhd1,
Pi4k2a, Pi4k2b, Pi4ka, Pi4kb, Pianp, Pias1, Pias2, Pias4, Pibf1, Pidd1, Piezo1, Pif1, Piga, Pigc, Pigf, Pigh, Pigk, Pigm, Pign, Pigp, Pigq, Pigr, Pigs, Pigt, Pigv,
Pigw, Pik3c2a, Pik3c2b, Pik3c3, Pik3ca, Pik3cb, Pik3cd, Pik3cg, Pik3ip1, Pik3r1, Pik3r4, Pik3r5, Pik3r6, Pikfyve, Pim1, Pink1, Pip4k2b, Pip4p1, Pip4p2, Pip5k1a, Pip5k1b, Pip5k1c, Pirb, Pisd, Pitpna,
Pitpnb, Pitpnm2, Pitrm1, Piwil2, Pja2, Pkd1, Pkdcc, Pkm, Pkn1, Pkn2, Pkp4, Pla2g12a, Pla2g12b, Pla2g5, Plaa, Plag1, Plagl1, Plagl2, Plau, Plaur, Plcb1, Plcb3, Plcb4, Plce1, Plcg1,
Plcg2, Plch2, Plcl1, Plcl2, Plcxd2, Pld2, Pld3, Plec, Plek, Plekha1, Plekha2, Plekha3, Plekha5, Plekha8, Plekhb2, Plekhf2, Plekhg3, Plekhg5, Plekhj1, Plekhm1, Plekhm2, Plekhm3, Plekhn1, Plekho1, Plekho2,
Plet1, Plin2, Plin3, Plin4, Plin5, Plk1, Plk2, Plk3, Pllp, Pln, Plod2, Plp1, Plpp3, Plpp5, Plpp6, Plppr4, Pls3, Pltp, Plvap, Plxna1, Plxna2, Plxna4, Plxnb1, Plxnb2, Plxnc1,
Plxnd1, Pm20d1, Pm20d2, Pmaip1, Pmp22, Pmpca, Pmpcb, Pms1, Pms2, Pnkd, Pnkp, Pnn, Pno1, Pnpla2, Pnpla6, Pnpla7, Pnpla8, Pnpo, Pnrc2, Poc1a, Poc1b, Pofut4, Pogk, Poglut1, Poglut3,
Pogz, Pola1, Polb, Pold3, Poldip2, Poldip3, Pole, Pole2, Polg, Polk, Polm, Polq, Polr1a, Polr1has, Polr2a, Polr2b, Polr2m, Polr3b, Polr3d, Polr3e, Polr3k, Polrmt, Pom121, Pomp, Pomt2,
Pon2, Popdc1, Por, Postn, Pot1a, Pot1b, Pou2f1, Pou2f2, Pou3f3, Pou6f1, Ppa2, Ppara, Ppard, Ppargc1a, Ppargc1b, Ppat, Ppcs, Ppfia1, Ppfibp1, Ppid, Ppie, Ppif, Ppig, Ppil4, Ppip5k2,
Ppm1b, Ppm1d, Ppm1e, Ppm1h, Ppm1k, Ppm1l, Ppme1, Ppp1ca, Ppp1cb, Ppp1r12a, Ppp1r12b, Ppp1r13b, Ppp1r15a, Ppp1r15b, Ppp1r18, Ppp1r2, Ppp1r3a, Ppp1r3b, Ppp1r3d, Ppp1r7, Ppp1r9a, Ppp1r9b, Ppp2ca, Ppp2cb, Ppp2r1a,
Ppp2r1b, Ppp2r2a, Ppp2r2c, Ppp2r3a, Ppp2r3c, Ppp2r5a, Ppp2r5c, Ppp2r5d, Ppp2r5e, Ppp3ca, Ppp3cb, Ppp3cc, Ppp3r1, Ppp4r3a, Ppp4r3b, Ppp5c, Ppp6c, Ppp6r2, Ppp6r3, Pprc1, Ppt1, Ppt2, Pptc7, Ppwd1, Pqbp1,
Prag1, Prc1, Prcc, Prdm1, Prdm10, Prdm2, Prdx3, Prdx6, Preb, Prelid2, Prelid3b, Prelp, Prep, Prex1, Prf1, Prickle1, Prickle2, Prickle3, Prim1, Prim2, Primpol, Prkaa2, Prkab1, Prkaca, Prkacb,
Prkag1, Prkag2, Prkar1a, Prkca, Prkcb, Prkce, Prkch, Prkcq, Prkcsh, Prkd2, Prkd3, Prkg1, Prkx, Prlr, Prmt1, Prmt2ip, Prmt6, Prmt7, Prmt9, Prob1, Proc, Prox1, Prpf19, Prpf3, Prpf31,
Prpf38b, Prpf39, Prpf4, Prpf40a, Prpf4b, Prpf6, Prpf8, Prps1, Prps1l3, Prps2, Prr11, Prr12, Prr13, Prr14, Prr14l, Prr3, Prr36, Prrc1, Prrc2a, Prrc2b, Prrc2c, Prrx1, Prtg, Prune1, Prune2,
Prxl2c, Psap, Psd3, Psd4, Psen2, Psip1, Pskh1, Psma1, Psma2, Psma6, Psmb2, Psmb6, Psmb7, Psmb8, Psmb9, Psmc2, Psmc4, Psmc6, Psmd1, Psmd11, Psmd12, Psmd13, Psmd2, Psmd3, Psmd4,
Psmd5, Psmd6, Psmd8, Psme1, Psme2b, Psme3, Psme3ip1, Psme4, Psmf1, Pstpip2, Ptafr, Ptar1, Ptbp1, Ptbp2, Ptbp3, Ptcd1, Ptcd3, Ptch1, Ptchd1, Ptdss1, Pten, Ptgds, Ptger2, Ptger4, Ptges2,
Ptgfrn, Ptgr3, Ptk2, Ptk2b, Ptms, Ptov1, Ptp4a1, Ptp4a2, Ptp4a3, Ptpa, Ptpn1, Ptpn11, Ptpn14, Ptpn2, Ptpn21, Ptpn22, Ptpn23, Ptpn3, Ptpn4, Ptpn5, Ptpn6, Ptpn7, Ptpn9, Ptpra, Ptprb,
Ptprc, Ptprd, Ptprj, Ptprs, Ptprz1, Ptrh2, Pttg1ip, Puf60, Pum1, Pum2, Pura, Purb, Pus10, Pvr, Pwp2, Pwwp2a, Pxdn, Pxmp2, Pxn, Pycr3, Pygb, Pygl, Pygm, Pygo1, Pym1,
Pzp2, Qars1, Qdpr, Qki, Qng1, Qrich1, Qser1, Qsox1, Qtrt1, R3hcc1l, R3hdm1, R3hdm2, Rab10, Rab11a, Rab11fip2, Rab11fip4, Rab12, Rab14, Rab18, Rab1a, Rab1b, Rab21, Rab22a, Rab23, Rab27a,
Rab29, Rab30, Rab31, Rab32, Rab33b, Rab35, Rab39a, Rab3a, Rab3gap1, Rab3gap2, Rab4b, Rab5a, Rab5b, Rab5c, Rab5if, Rab6a, Rab8a, Rab8b, Rabep1, Rabepk, Rabgap1, Rabgap1l, Rabggta, Rac1, Rac2,
Rack1, Rad21, Rad23b, Rad50, Rad51c, Rad52, Rad54l2, Rae1, Raet1e, Raf1, Rai1, Rai2, Ralb, Ralbp1, Ralgapa1, Ralgapa2, Ralgapb, Ralgds, Ralgps2, Raly, Ramp2, Ranbp1, Ranbp10, Ranbp2, Ranbp6,
Ranbp9, Rangap1, Rap1b, Rap1gds1, Rap2c, Rapgef1, Rapgef2, Rapgef4, Rapgef5, Rapgef6, Raph1, Rara, Rarb, Rars1, Rars2, Rasa1, Rasa2, Rasal2, Rasal3, Rasgef1b, Rasgrf2, Rasgrp1, Rasgrp3, Rasgrp4, Rasl10b,
Rassf3, Rassf5, Rassf7, Raver1, Rb1, Rb1cc1, Rbak, Rbbp4, Rbbp5, Rbbp6, Rbbp7, Rbbp8, Rbbp9, Rbfox2, Rbm10, Rbm12, Rbm14, Rbm15b, Rbm18, Rbm22, Rbm24, Rbm25, Rbm26, Rbm27, Rbm28,
Rbm3, Rbm33, Rbm39, Rbm4, Rbm45, Rbm47, Rbm48, Rbm4b, Rbm5, Rbm6, Rbms1, Rbmxl1, Rbp7, Rbpj, Rbpms2, Rc3h1, Rc3h2, Rcan1, Rcan2, Rcan3, Rcbtb1, Rcc1, Rcc2, Rchy1, Rcn2,
Rcor1, Rcsd1, Rdh10, Rdh11, Rdh13, Rdh16f1, Rdh5, Rdm1, Rdx, Reck, Recql, Reep1, Reep3, Reep4, Reep5, Reep6, Rel, Rela, Relch, Reln, Reps1, Reps2, Rer1, Rere, Resf1,
Rest, Retreg1, Retreg2, Retreg3, Retsat, Rev3l, Rexo1, Rexo2, Rexo4, Rfc1, Rfc4, Rffl, Rfk, Rfng, Rft1, Rftn1, Rfx1, Rfx3, Rfx4, Rfx5, Rfx7, Rfxap, Rgcc, Rgl1, Rgl2,
Rgma, Rgmb, Rgp1, Rgs12, Rgs16, Rgs2, Rgs3, Rgs5, Rhbdd1, Rhno1, Rhoa, Rhob, Rhobtb1, Rhobtb3, Rhog, Rhoq, Rhot1, Rhot2, Ric1, Ric8b, Rictor, Rif1, Rigi, Rilp, Rilpl1,
Rimoc1, Rims3, Rinl, Riok1, Riok2, Riok3, Riox1, Ripk1, Ripk2, Ripor1, Ripor2, Rlf, Rlig1, Rlim, Rmdn1, Rmdn2, Rmnd5b, Rmp24, Rnasek, Rnd3, Rnf10, Rnf103, Rnf11, Rnf111, Rnf113a1,
Rnf113a2, Rnf114, Rnf121, Rnf123, Rnf128, Rnf138, Rnf14, Rnf144a, Rnf145, Rnf146, Rnf149, Rnf152, Rnf167, Rnf169, Rnf180, Rnf181, Rnf185, Rnf187, Rnf19a, Rnf20, Rnf213, Rnf214, Rnf215, Rnf216, Rnf217,
Rnf220, Rnf25, Rnf31, Rnf34, Rnf38, Rnf39, Rnf4, Rnf40, Rnf5, Rnf6, Rnf7, Rnft1, Rnft2, Rnh1, Rnmt, Rnpep, Rnpepl1, Ro60, Robo2, Rock1, Rock2, Ror1, Rora, Rorc, Rp2,
Rpa1, Rpa3, Rpap1, Rpap2, Rpf1, Rph3a, Rph3al, Rpl10a, Rpl22, Rpl35rt, Rpl39, Rpl3l, Rpl4, Rpl7l1, Rpl8, Rpn1, Rpn2, Rpp21, Rpp25l, Rprd1a, Rprd1b, Rprd2, Rps11, Rps15a, Rps19bp1,
Rps2, Rps5, Rps6ka3, Rps6ka4, Rps6ka5, Rps6kb1, Rps6kb2, Rps6kc1, Rptor, Rpusd2, Rpusd3, Rraga, Rragc, Rragd, Rrbp1, Rreb1, Rrm1, Rrm2b, Rrn3, Rrp1b, Rrp36, Rrs1, Rsad1, Rsbn1, Rsbn1l,
Rsf1, Rsl1d1, Rslcan18, Rspry1, Rsu1, Rtca, Rtf1, Rtf2, Rtkn, Rtl6, Rtn3, Rtn4, Rtn4ip1, Rtn4r, Rtn4rl1, Rtp3, Rtraf, Rttn, Rubcn, Rufy1, Rufy2, Rufy3, Rundc1, Runx1, Runx1t1,
Runx2, Runx3, Rusc2, Rwdd2b, Rwdd4a, Rxra, Rxrb, Ryk, Ryr2, S100a11, S100a13, S100pbp, S1pr1, S1pr2, S2bpcox16, Saa2, Saa4, Sack1d, Sacs, Sae1, Sall1, Sall2, Sall4, Samd4, Samd4b,
Samd8, Samd9l, Samhd1, Samm50, Samsn1, Samtor, Sanbr, Sap130, Sap30, Sar1a, Sar1b, Saraf, Sardh, Sars1, Sash1, Sash3, Satb1, Sav1, Sbf1, Sbf2, Sbk1, Sbno1, Sbno2, Sc5d, Scaf1,
Scaf11, Scaf4, Scaf8, Scai, Scamp1, Scamp2, Scamp3, Scamp5, Scap, Scaper, Scarb2, Sccpdh, Scd1, Scd2, Scfd2, Scimp, Scn10a, Scn2a, Scn4a, Scn5a, Scn8a, Scp2, Scrib, Scrn3, Scrt1,
Scyl1, Scyl2, Scyl3, Sdad1, Sdc1, Sdc3, Sdcbp, Sdf2l1, Sdf4, Sdha, Sdhaf1, Sdhaf2, Sdhaf4, Sdhb, Sdhc, Sdhd, Sdr42e1, Sec11c, Sec13, Sec14l1, Sec14l2, Sec14l4, Sec16a, Sec16b, Sec22b,
Sec23a, Sec23b, Sec23ip, Sec24a, Sec24b, Sec24c, Sec24d, Sec31a, Sec31b, Sec61a1, Sec61a2, Sec62, Sec63, Secisbp2, Secisbp2l, Seh1l, Sel1l, Sel1l3, Selenoi, Selenop, Selenos, Selenot, Sell, Sem1, Sema3f,
Sema4a, Sema4b, Sema4c, Sema4d, Sema4f, Sema4g, Sema6a, Sema7a, Senp1, Senp3, Senp5, Senp6, Senp7, Senp8, Sephs2, Sepsecs, Sept2, Septin1, Septin11, Septin2, Septin6, Septin7, Septin8, Septin9, Serinc1,
Serinc3, Serinc5, Serp1, Serpina10, Serpina11, Serpina1b, Serpina3g, Serpina3m, Serpina3n, Serpina6, Serpinb6a, Serpinb9, Serpind1, Serpine1, Serpinf1, Serping1, Sertad1, Sertad3, Sesn1, Sesn3, Set, Setbp1, Setd1b, Setd2, Setd3,
Setd4, Setd5, Setd7, Setx, Sez6l, Sez6l2, Sf1, Sf3a1, Sf3a2, Sf3a3, Sf3b1, Sf3b2, Sf3b3, Sfi1, Sfmbt1, Sfpq, Sft2d2, Sft2d3, Sfxn3, Sfxn5, Sgcb, Sgcg, Sgip1, Sgk1, Sgk2,
Sgk3, Sgms1, Sgms2, Sgo1, Sgo2a, Sgpl1, Sgpp1, Sh2b1, Sh2b3, Sh2d2a, Sh2d3c, Sh3bgr, Sh3bgrl3, Sh3bp2, Sh3bp4, Sh3gl1, Sh3gl3, Sh3glb1, Sh3glb2, Sh3kbp1, Sh3pxd2a, Sh3rf1, Shank1, Shank3, Sharpin,
Shb, Shc1, Shc4, Shcbp1, Shisa4, Shisa5, Shld2, Shmt2, Shoc2, Shroom2, Shroom3, Shtn1, Siae, Siah2, Sidt2, Sigirr, Siglec1, Sigmar1, Sik2, Sik3, Sike1, Simc1, Sin3a, Sin3b, Sipa1,
Sipa1l1, Sipa1l2, Sipa1l3, Sir2l1, Siral2, Sirpa, Sirt1, Sirt7, Skap2, Ski, Skic2, Skida1, Skil, Skp2, Sla, Sla2, Slain2, Slamf1, Slamf6, Slamf7, Slc10a1, Slc10a3, Slc10a5, Slc10a6, Slc10a7,
Slc11a2, Slc12a2, Slc12a6, Slc15a2, Slc15a3, Slc16a1, Slc16a10, Slc16a12, Slc16a13, Slc16a2, Slc16a5, Slc16a6, Slc17a3, Slc17a4, Slc17a6, Slc17a7, Slc18b1, Slc19a1, Slc19a2, Slc1a2, Slc1a5, Slc20a1, Slc20a2, Slc22a1, Slc22a15,
Slc22a17, Slc22a23, Slc22a7, Slc23a2, Slc25a1, Slc25a11, Slc25a12, Slc25a13, Slc25a15, Slc25a17, Slc25a18, Slc25a20, Slc25a22, Slc25a23, Slc25a25, Slc25a3, Slc25a32, Slc25a36, Slc25a37, Slc25a39, Slc25a40, Slc25a42, Slc25a43, Slc25a44, Slc25a45,
Slc25a47, Slc25a51, Slc26a1, Slc26a2, Slc26a6, Slc27a1, Slc27a2, Slc27a4, Slc27a5, Slc29a1, Slc2a1, Slc2a2, Slc2a3, Slc2a5, Slc2a6, Slc30a1, Slc30a4, Slc30a7, Slc30a9, Slc31a1, Slc31a2, Slc33a1, Slc35a4, Slc35a5, Slc35b2,
Slc35c1, Slc35d1, Slc35d2, Slc35e1, Slc35e2, Slc35f6, Slc35g1, Slc35g2, Slc36a1, Slc37a2, Slc37a3, Slc37a4, Slc38a1, Slc38a12, Slc38a2, Slc38a3, Slc38a4, Slc38a6, Slc38a9, Slc39a10, Slc39a12, Slc39a14, Slc39a4, Slc39a6, Slc39a7,
Slc39a9, Slc3a2, Slc40a1, Slc41a1, Slc41a2, Slc43a2, Slc43a3, Slc44a1, Slc44a2, Slc44a5, Slc46a3, Slc48a1, Slc49a4, Slc4a10, Slc4a2, Slc4a4, Slc4a7, Slc50a1, Slc5a3, Slc61a1, Slc66a1, Slc66a3, Slc67a2, Slc6a1, Slc6a11,
Slc6a13, Slc6a17, Slc6a6, Slc71a2, Slc75a1, Slc7a1, Slc7a2, Slc7a4, Slc7a5, Slc7a6, Slc7a7, Slc7a8, Slc8a1, Slc8b1, Slc9a1, Slc9a2, Slc9a6, Slc9a8, Slco1a4, Slco2a1, Slco2b1, Slco3a1, Slco4a1, Slf1, Slf2,
Slfn5, Slitrk3, Slitrk4, Slitrk5, Slk, Slmap, Slu7, Slx4, Slx9, Smad1, Smad3, Smad4, Smad5, Smad7, Smad9, Smagp, Smap1, Smap2, Smarca2, Smarca4, Smarcad1, Smarcal1, Smarcc2, Smarcd1, Smarcd2,
Smarcd3, Smarce1, Smc2, Smc3, Smc4, Smc5, Smc6, Smchd1, Smcr8, Smg1, Smg7, Smg8, Smim10l1, Smim13, Smim14, Smim33, Smim7, Smlr1, Smox, Smpd1, Smpd2, Smpd3, Smpdl3a, Smu1, Smug1,
Smurf1, Smurf2, Smyd1, Smyd2, Smyd4, Smyd5, Snai2, Snap23, Snap91, Snapin, Sncg, Snd1, Sned1, Snip1, Snrnp200, Snrnp70, Snrpb, Snta1, Snx10, Snx12, Snx13, Snx14, Snx16, Snx17, Snx18,
Snx19, Snx25, Snx27, Snx29, Snx3, Snx30, Snx33, Snx4, Snx5, Snx7, Snx9, Soat1, Socs1, Socs3, Socs4, Socs5, Socs6, Socs7, Sod1, Sod2, Son, Sorbs1, Sorbs2, Sord, Sorl1,
Sort1, Sos1, Sos2, Sowaha, Sox12, Sox18, Sox5, Sox6, Sp1, Sp100, Sp3, Sp4, Spacdr, Spag7, Spag9, Sparcl1, Spast, Spata2, Spata2l, Spata6, Spats2l, Spc24, Spcs3, Specc1, Speg,
Spen, Spg11, Sphkap, Spin4, Spindoc, Spint2, Spn, Spns1, Spns2, Spock2, Spon2, Sppl2a, Sppl2b, Sppl3, Spred1, Spred2, Sprn, Spry1, Spry4, Spryd3, Spsb1, Spsb3, Sptan1, Sptb, Sptbn1,
Sptbn2, Sptlc1, Sptlc2, Sptssa, Spty2d1, Sqle, Sqor, Sqstm1, Sra1, Srcap, Srd5a3, Srebf1, Srebf2, Srek1, Srek1ip1, Srgap2, Srgap3, Sri, Srm, Srp68, Srp72, Srpra, Srprb, Srr, Srrm1,
Srrm2, Srrt, Srsf1, Srsf10, Srsf2, Srsf6, Srsf7, Ss18, Ss18l1, Ss18l2, Ssb, Ssbp1, Ssbp2, Ssh1, Ssh2, Ssna1, Sspn, Sspo, Ssr1, Ssr4, Ssrp1, St13, St3gal1, St3gal5, St6gal1,
St6galnac4, St7l, St8sia1, St8sia3, St8sia4, Stab1, Stab2, Stag1, Stag3, Stam, Stam2, Stambp, Stard10, Stard13, Stard4, Stard5, Stard7, Stard8, Stard9, Stat1, Stat2, Stat3, Stat4, Stat5a, Stat5b,
Stat6, Stau1, Stbd1, Stc1, Stc2, Steap3, Steap4, Steep1, Stil, Stim2, Sting1, Stk10, Stk11, Stk11ip, Stk17b, Stk24, Stk25, Stk26, Stk35, Stk38, Stk38l, Stk39, Stk4, Stmp1, Stom,
Stox2, Strada, Strap, Strip1, Strip2, Strn, Strn3, Strn4, Stt3a, Stt3b, Stub1, Stx11, Stx12, Stx17, Stx3, Stx6, Stxbp1, Stxbp3, Stxbp5, Stxbp5l, Styxl2, Sub1, Sucla2, Suclg1, Sucnr1,
Suco, Sugp1, Sulf2, Sult2a8, Sun2, Suox, Supt16, Supt20, Supt6, Supt7l, Surf1, Surf4, Susd3, Susd6, Suz12, Sv2a, Sv2b, Sv2c, Svil, Swap70, Swsap1, Swt1, Syap1, Syf2, Syk,
Sympk, Syn1, Sync, Syncrip, Syne1, Syne2, Syngap1, Syngr1, Synj1, Synj2, Synj2bp, Synrg, Syp, Sypl1, Syt1, Syt2, Syt3, Syt4, Syt5, Syt6, Syt7, Syvn1, Szrd1, Szt2, Tab1,
Tab3, Tacc2, Tada1, Tada2a, Taf1, Taf2, Taf3, Taf4, Taf4b, Taf5, Taf5l, Taf6, Taf7, Taf8, Tagap, Taldo1, Tanc1, Tanc2, Tango2, Tank, Taok1, Taok2, Taok3, Tap1, Tap2,
Tapbp, Tapbpl, Tapt1, Tarbp1, Tardbp, Tars3, Tasl2, Tasor, Tasor2, Tat, Tatdn1, Tatdn2, Tax1bp1, Tbc1d1, Tbc1d10b, Tbc1d10c, Tbc1d14, Tbc1d15, Tbc1d16, Tbc1d19, Tbc1d20, Tbc1d22a, Tbc1d22b, Tbc1d23, Tbc1d24,
Tbc1d25, Tbc1d2b, Tbc1d30, Tbc1d31, Tbc1d4, Tbc1d5, Tbc1d7, Tbc1d8b, Tbcc, Tbce, Tbcel, Tbck, Tbk1, Tbkbp1, Tbl1x, Tbl1xr1, Tbl3, Tbp, Tbpl1, Tbrg1, Tbrg4, Tbx20, Tbx21, Tbx3, Tbxas1,
Tcaf1, Tcaim, Tcap, Tceanc2, Tcerg1, Tcf12, Tcf15, Tcf20, Tcf25, Tcf3, Tcf7, Tcf7l2, Tcirg1, Tcof1, Tcp1, Tcp11l2, Tcta, Tdo2, Tdp2, Tdrd7, Tead1, Tec, Tecpr1, Tecr, Tecrl,
Tef, Tek, Tent2, Tent4a, Tent4b, Tent5a, Tent5c, Tep1, Terf2, Terf2ip, Tes, Tesc, Tet1, Tet2, Tet3, Tex10, Tex15, Tex2, Tex261, Tfcp2, Tfdp1, Tfdp2, Tfe3, Tfg, Tfip11,
Tfr2, Tfrc, Tg, Tgfb1, Tgfbi, Tgfbr1, Tgfbr3, Tgif1, Tgm2, Tgoln1, Tgs1, Tgtp1, Thada, Thap1, Thap12, Thap2, Thap7, Thbd, Thbs1, Them6, Themis, Thg1l, Thnsl2, Thoc2, Thoc5,
Thoc7, Thop1, Thrb, Thrsp, Thsd7a, Thumpd3, Thy1, Tia1, Tial1, Tiam1, Ticrr, Tigar, Tigd2, Timd2, Timm10, Timm10b, Timm21, Timm29, Timm50, Timm8b, Timp3, Timp4, Tinagl1, Tinf2, Tiparp,
Tirap, Tjap1, Tjp1, Tjp2, Tkfc, Tkt, Tlcd3a, Tlcd4, Tle3, Tle4, Tle5, Tlk1, Tlk2, Tln1, Tln2, Tlr1, Tlr12, Tlr13, Tlr3, Tlr4, Tlr5, Tlr7, Tlr8, Tm2d2, Tm2d3,
Tm6sf1, Tm6sf2, Tm9sf2, Tm9sf3, Tm9sf4, Tmbim6, Tmc7, Tmc8, Tmcc1, Tmcc2, Tmco1, Tmco6, Tmed4, Tmed7, Tmed8, Tmeff2, Tmem101, Tmem106a, Tmem106b, Tmem109, Tmem11, Tmem120a, Tmem121b, Tmem126b, Tmem127,
Tmem129, Tmem131, Tmem131l, Tmem135, Tmem143, Tmem147, Tmem150a, Tmem156, Tmem161a, Tmem161b, Tmem164, Tmem165, Tmem167, Tmem167b, Tmem168, Tmem170, Tmem170b, Tmem175, Tmem178b, Tmem179b, Tmem184b, Tmem186, Tmem19, Tmem192, Tmem201,
Tmem209, Tmem214, Tmem222, Tmem223, Tmem229b, Tmem237, Tmem245, Tmem256, Tmem259, Tmem260, Tmem263, Tmem33, Tmem37, Tmem38a, Tmem39a, Tmem42, Tmem45a, Tmem59, Tmem63b, Tmem64, Tmem65, Tmem68, Tmem70, Tmem82, Tmem86a,
Tmem86b, Tmem87a, Tmem87b, Tmem8b, Tmem94, Tmem9b, Tmf1, Tmod2, Tmod3, Tmpo, Tmprss2, Tmprss6, Tmsb4x, Tmt1a, Tmt1b, Tmtc1, Tmtc3, Tmx3, Tmx4, Tnf, Tnfaip2, Tnfaip3, Tnfaip8, Tnfaip8l2, Tnfrsf10b,
Tnfrsf11a, Tnfrsf1a, Tnfrsf1b, Tnfrsf26, Tnfrsf8, Tnfrsf9, Tnfsf11, Tnfsf8, Tnik, Tnip1, Tnk2, Tnks, Tnks2, Tnni3k, Tnpo1, Tnpo2, Tnpo3, Tnr, Tnrc18, Tnrc6a, Tnrc6b, Tnrc6c, Tns1, Tns2, Tns3,
Tob1, Tob2, Togaram1, Tollip, Tom1l2, Tomm34, Tomm70a, Tonsl, Top1, Top2a, Top2b, Top3a, Top3b, Topbp1, Topors, Tor1aip1, Tor1aip2, Tor3a, Tor4a, Tox, Tox3, Tox4, Tpbg, Tpi1, Tpk1,
Tpm4, Tpmt, Tpp1, Tpp2, Tpr, Tprg1l, Tprkb, Tpst2, Tpx2, Tra2a, Trabd, Trabd2b, Traf3, Traf3ip2, Traf3ip3, Traf6, Traf7, Trak1, Trak2, Tram1, Tram2, Trap1, Trappc10, Trappc11, Trappc12,
Trappc13, Trappc2l, Trappc3, Trappc8, Trappc9, Trem2, Treml4, Trhde, Trib1, Trib2, Trib3, Trim11, Trim12c, Trim2, Trim23, Trim24, Trim25, Trim26, Trim27, Trim28, Trim32, Trim33, Trim34a, Trim35, Trim39,
Trim41, Trim44, Trim55, Trim59, Trim63, Trim71, Trim72, Trim8, Trim9, Trio, Trip10, Trip11, Trip12, Trip13, Trmo, Trmt10a, Trmt10c, Trmt1l, Trmt5, Trmt6, Trnp1, Trnt1, Troap, Trp53, Trp53bp1,
Trp53bp2, Trp53inp1, Trp53inp2, Trp53rkb, Trpc4ap, Trpm2, Trpm3, Trpm4, Trpm7, Trps1, Trrap, Trub1, Tsc2, Tsc22d2, Tsc22d3, Tsen34, Tshz1, Tsn, Tsnax, Tspan13, Tspan14, Tspan17, Tspan3, Tspan31, Tspan32,
Tspan33, Tspan4, Tspan5, Tspan9, Tspoap1, Tspyl1, Tspyl2, Tsr1, Tsr3, Ttbk1, Ttc1, Ttc13, Ttc14, Ttc17, Ttc23, Ttc27, Ttc3, Ttc36, Ttc38, Ttc39a, Ttc39b, Ttc4, Ttc7, Ttc7b, Ttc9c,
Tti2, Ttk, Ttl, Ttll12, Ttll4, Ttn, Ttpa, Ttpal, Ttyh2, Ttyh3, Tuba1a, Tuba4a, Tubb4b, Tubb5, Tubd1, Tube1, Tubgcp3, Tubgcp4, Tubgcp6, Tulp4, Tusc2, Tut1, Tut4, Tut7, Twf2,
Txlna, Txlnb, Txn2, Txndc11, Txndc12, Txndc16, Txndc5, Txnip, Txnl1, Txnrd1, Txnrd2, Txnrd3, Tyk2, Tyro3, Tyrobp, Tyw1, U2surp, Uba1, Uba2, Uba3, Uba6, Ubac1, Ubac2, Ubap1, Ubap2,
Ubap2l, Ubash3a, Ubash3b, Ube2a, Ube2b, Ube2c, Ube2d3, Ube2e1, Ube2e2, Ube2h, Ube2j1, Ube2k, Ube2l3, Ube2l6, Ube2m, Ube2o, Ube2q1, Ube2r2, Ube2v2, Ube2w, Ube2z, Ube3a, Ube3b, Ube3c, Ube4a,
Ube4b, Ubfd1, Ubiad1, Ubl3, Ubl7, Ubn1, Ubn2, Ubox5, Ubp1, Ubqln1, Ubr1, Ubr2, Ubr3, Ubr4, Ubr5, Ubr7, Ubtd2, Ubxn1, Ubxn2a, Ubxn4, Ubxn6, Ubxn7, Ubxn8, Uchl1, Uchl5,
Uck2, Ucp2, Ucp3, Ufl1, Ufsp1, Ufsp2, Ugcg, Ugdh, Uggt1, Uggt2, Ugp2, Ugt1a7c, Ugt2b1, Ugt2b34, Ugt2b35, Uhrf1, Uhrf2, Uimc1, Ulk1, Ulk2, Ulk3, Umad1, Unc13a, Unc13b, Unc45a,
Unc45b, Unc5cl, Unc80, Unc93b1, Unk, Uox, Upb1, Upf1, Upf2, Upp1, Upp2, Uprt, Uqcrc1, Uqcrc2, Uqcrh, Urb2, Uri1, Urm1, Usb1, Usf3, Usp1, Usp11, Usp13, Usp14, Usp15,
Usp18, Usp19, Usp2, Usp21, Usp22, Usp24, Usp25, Usp28, Usp3, Usp31, Usp32, Usp33, Usp34, Usp36, Usp37, Usp38, Usp39, Usp4, Usp40, Usp42, Usp45, Usp47, Usp48, Usp49, Usp5,
Usp53, Usp54, Usp8, Usp9x, Ust, Utp14b, Utp18, Utp20, Utp25, Utrn, Uty, Uvrag, Vac14, Vamp1, Vamp2, Vamp3, Vangl1, Vapa, Vasp, Vav1, Vav3, Vbp1, Vcam1, Vcan, Vcf1,
Vcl, Vcp, Vcpip1, Vcpkmt, Vdac1, Vdac2, Vegfa, Vegfb, Vezf1, Vezt, Vhl, Vim, Vipr1, Virma, Vkorc1, Vkorc1l1, Vldlr, Vma21, Vmp1, Vps11, Vps13a, Vps13b, Vps13c, Vps13d, Vps16,
Vps18, Vps25, Vps26a, Vps26b, Vps26c, Vps28, Vps29, Vps35, Vps35l, Vps36, Vps37a, Vps37b, Vps37c, Vps39, Vps4a, Vps50, Vps51, Vps52, Vps53, Vps54, Vps8, Vrk3, Vsir, Vsnl1, Vstm5,
Vta1, Vti1b, Vwa5a, Vwa8, Vwce, Wac, Wapl, Wars1, Was, Wasf1, Wasf2, Washc3, Washc5, Wasl, Wbp11, Wbp1l, Wbp2, Wdfy1, Wdfy3, Wdfy4, Wdr1, Wdr11, Wdr18, Wdr20, Wdr26,
Wdr3, Wdr33, Wdr37, Wdr44, Wdr45b, Wdr47, Wdr48, Wdr5, Wdr59, Wdr6, Wdr7, Wdr70, Wdr73, Wdr74, Wdr76, Wdr81, Wdr82, Wdr89, Wdsub1, Wdtc1, Wee1, Wipf1, Wipi1, Wiz, Wnk1,
Wnk3, Wnt9a, Wrnip1, Wsb1, Wtap, Wwc1, Wwc2, Wwp1, Wwp2, Wwtr1, Xab2, Xbp1, Xdh, Xiap, Xirp1, Xkr6, Xkr8, Xpnpep1, Xpnpep2, Xpnpep3, Xpo1, Xpo5, Xpo6, Xpo7, Xpot,
Xpr1, Xrcc5, Xrcc6, Xrn1, Xrn2, Xtbd1, Xxylt1, Xylb, Xylt1, Xylt2, Yap1, Yars1, Ybx1, Ybx3, Yeats2, Yes1, Yif1b, Yipf1, Yipf3, Yipf4, Yipf5, Yipf6, Ylpm1, Yme1l1, Yod1,
Ypel2, Ypel3, Ypel4, Ythdc1, Ythdc2, Ythdf1, Ythdf2, Ythdf3, Ywhab, Ywhae, Ywhag, Ywhah, Ywhaz, Yy1, Zap70, Zbed6, Zbp1, Zbtb1, Zbtb10, Zbtb11, Zbtb14, Zbtb16, Zbtb18, Zbtb20, Zbtb21,
Zbtb22, Zbtb25, Zbtb32, Zbtb33, Zbtb34, Zbtb35, Zbtb37, Zbtb38, Zbtb39, Zbtb4, Zbtb41, Zbtb43, Zbtb44, Zbtb45, Zbtb5, Zbtb7a, Zbtb7b, Zbtb9, Zc3h10, Zc3h14, Zc3h6, Zc3h7a, Zc3h7b, Zc3hav1, Zc3hc1,
Zcchc14, Zcchc2, Zcchc24, Zcchc3, Zcchc4, Zcchc7, Zcchc8, Zcchc9, Zcrb1, Zdhhc15, Zdhhc16, Zdhhc18, Zdhhc2, Zdhhc20, Zdhhc21, Zdhhc23, Zdhhc3, Zdhhc5, Zdhhc7, Zdhhc8, Zeb1, Zeb2, Zer1, Zfand3, Zfand4,
Zfand5, Zfand6, Zfc3h1, Zfhx2, Zfhx3, Zfhx4, Zfp1, Zfp106, Zfp12, Zfp141, Zfp142, Zfp143, Zfp148, Zfp157, Zfp180, Zfp189, Zfp202, Zfp207, Zfp212, Zfp213, Zfp217, Zfp248, Zfp26, Zfp260, Zfp266,
Zfp275, Zfp276, Zfp277, Zfp280c, Zfp280d, Zfp281, Zfp292, Zfp318, Zfp322a, Zfp326, Zfp335, Zfp346, Zfp358, Zfp36, Zfp362, Zfp365, Zfp367, Zfp369, Zfp36l1, Zfp382, Zfp384, Zfp385b, Zfp39, Zfp395, Zfp397,
Zfp407, Zfp410, Zfp414, Zfp426, Zfp449, Zfp451, Zfp455, Zfp462, Zfp473, Zfp507, Zfp512, Zfp512b, Zfp516, Zfp518a, Zfp521, Zfp524, Zfp53, Zfp532, Zfp54, Zfp560, Zfp563, Zfp58, Zfp592, Zfp598, Zfp599,
Zfp60, Zfp608, Zfp609, Zfp617, Zfp618, Zfp62, Zfp626, Zfp629, Zfp638, Zfp641, Zfp644, Zfp646, Zfp652, Zfp654, Zfp655, Zfp672, Zfp683, Zfp687, Zfp689, Zfp691, Zfp697, Zfp704, Zfp708, Zfp709, Zfp710,
Zfp715, Zfp719, Zfp729a, Zfp729b, Zfp738, Zfp740, Zfp746, Zfp748, Zfp750, Zfp758, Zfp763, Zfp768, Zfp770, Zfp809, Zfp81, Zfp820, Zfp827, Zfp830, Zfp831, Zfp839, Zfp84, Zfp865, Zfp869, Zfp91, Zfp933,
Zfp942, Zfp948, Zfp955a, Zfp955b, Zfp958, Zfp963, Zfpl1, Zfpm2, Zfr, Zftraf1, Zfx, Zfyve16, Zfyve26, Zfyve9, Zhx1, Zhx3, Zic1, Zic2, Zim1, Zkscan1, Zkscan2, Zkscan5, Zkscan7, Zkscan8, Zmat1,
Zmat3, Zmiz1, Zmiz2, Zmpste24, Zmym1, Zmym2, Zmym3, Zmym4, Zmym6, Zmynd11, Zmynd19, Zmynd8, Znhit1, Znhit2, Znrd2, Znrf2, Znrf3, Zranb2, Zscan26, Zswim1, Zswim4, Zswim8, Zup1, Zw10, Zwint,
Zyg11b, Zyx, Zzef1, Zzz3

Targets supported by HITS-CLIP, Microarrays (166):
Adam10, Adam8, Ago2, Agpat1, Ankrd49, Ap1s1, Arhgap19, Arhgap29, Arl5a, Asnsd1, Atg9a, Atxn7l3, B3gat3, Birc5, Cables2, Casd1, Cbx5, Ccnf, Cdc14b, Cdc25b, Cdc34, Cdin1, Cdipt, Cdk5r1, Cdk8,
Celf1, Cercam, Cggbp1, Chst14, Ciao2a, Clcn5, Cmah, Cmas, Cpox, Crlf3, Ddx19a, Dicer1, Donson, Dpagt1, Dpp3, Dusp7, E2f2, E2f4, E2f5, E2f6, Edn1, Efhd2, Eme1, Espl1, Extl3,
Eya3, Gale, Gatm, Gins1, Glipr1, Golga7, Golm1, Grk6, Gys1, Hif1an, Hyal2, Igsf9, Isca2, Itgav, Itgb3, Itpripl1, Kctd20, Kctd5, Klhl12, Klhl31, Limd1, Lmcd1, Lpar6, Magt1, Man2a1,
Mars1, Mboat1, Med6, Mgat1, Mknk2, Mlh1, Mtfr1l, Ndc1, Nme4, Nme6, Nras, Nrm, Nup88, Parp1, Pbx2, Pbx3, Pcbp4, Pcgf3, Pctp, Pdgfb, Peg10, Pfkl, Pigu, Pigx, Pkp2,
Pla2g15, Polr3g, Ppp4c, Ppp6r1, Prdm4, Prkar2a, Pygo2, Rasl11b, Rbm38, Rell1, Rhbdd2, Rnf44, Rp9, Rras, Rrp1, Sarnp, Sdhaf3, Senp2, Sertad2, Setdb1, Shkbp1, Sik1, Slc16a3, Slc25a24, Slc25a4,
Slc35b4, Slc72a1, Smarcc1, Spryd4, Ssx2ip, Stag2, Stard3nl, Stim1, Stk40, Stra6, Sumf2, Suv39h2, Swi5, Synpo2l, Tab2, Tbc1d13, Tcf7l1, Tfam, Tfb1m, Tgds, Timm17b, Tlnrd1, Tmed5, Tmem123, Tmem41a,
Tmem60, Tnfaip1, Tpcn1, Trappc1, Tti1, Uhmk1, Uspl1, Xpo4, Yeats4, Zc3hav1l, Zdhhc12, Zfp280b, Zfp41, Zfp568, Zfp871, Zik1

Targets supported by HITS-CLIP, Microarrays, qCLASH (2):
- Usp10 (ubiquitin specific peptidase 10)
- Anp32e (acidic nuclear phosphoprotein 32 family member E)

Targets supported by HITS-CLIP, qCLASH (23):
Pabpc1, Map1b, Nfkb2, Parp12, Npm1, mt-Co1, Ctsa, Mtmr9, Chd1, Ergic1, Tmem38b, Ska2, Hcfc1, N4bp1, Pds5a, mt-Nd4l, Unc5b, Ipo5, mt-Nd2, Larp1, mt-Nd5, Ncbp3, Lmbr1l

Targets supported by Microarrays (64):
Actc1, AI987944, Anapc15, Atoh8, Ca3, Capn6, Cbx2, Ch25h, Chordc1, Cited1, Cnn1, Depdc5, Dusp9, Eef1d, Fam131b, Fgf11, Fzd2, Gjb3, Gm49342, Hoxc11, Hunk, Igf2bp2, Il17rc, Intu, Kctd2,
Lypd6, Mapkapk5, Mertk, Mmp11, Naa40, Nup54, Nynrin, Padi2, Pcdh18, Pla1a, Prss23, Psmd10, Rabl3, Rcor2, Rpp40, Rspo3, Sinhcaf, Sox11, Spc25, Srf, Suv39h1, Synpo2, Syt11, Taf9b, Tagln,
Tarbp2, Tk1, Tlr6, Tmem177, Tmem198b, Tmem216, Tmppe, Tpgs2, Tram1l1, Trpv2, Tspan2, Tstd3, Zdhhc24, Zfp930

Targets supported by qCLASH (8):
Iglon5, Hmga2, mt-Atp6, mt-Co3, Ftl1, Lig3, H3c8, Lrp8
